Organism: Homo sapiens
Source: Harmonizome dataset Allen Brain Atlas Adult Human Brain Tissue Gene Expression Profiles
Set type: tissue
Association: gene-tissue associations by differential expression of gene across tissues
Measurement: gene expression by microarray

High expression (278):
AREG, ZNF575, COA7, FAM220A, PHLDB2, ZNF736, CFHR4, ARG1, CDK1, LOC100130811, BMP8B, TPRXL, A4GALT, ADNP2, GPR148, ZNF425, IL1RAPL2, ATRN, PCDHB11, OVOL2, FAM27E5, LRRK2, PCDHB12, SOST, ASAP1-IT1,
RMI2, OR2AK2, TNNI3K, HRK, OTOGL, BCL2L2, RPTOR, LINC00552, ZBTB21, C1QTNF4, EXO1, OR2L13, SPC24, PITPNM3, GRIK3, PCDHB7, CCSAP, RNF11, TMOD2, CYTH3, PHLPP2, AQP9, LMOD3, BMS1P12, TNNI2,
KCNH7, VWA2, CEMIP, TRIB2, MSL3B, TMEM8B, WNT8A, ZNF239, ZCCHC2, VSTM2A, UCMA, NNT, ACVR1B, BAHD1, DKK2, KIAA0753, DNAJC5G, JCAD, RGR, GOPC, RNU12-2P, LOC646548, ARHGAP11A, PBX2, DCSTAMP,
REXO4, CYP21A2, LOC100131826, UBQLNL, AMMECR1, ZNF71, DUSP7, XPO7, SIK2, MGAT3, STX19, MUC20, TMEM131L, ZNF780B, HGD, FKBP11, SLC6A20, HSF2BP, ATP9A, ZNF883, SPINK2, PPP1R12B, FREM2, TXNDC16, MAST4,
TNPO2, HECTD2, OR1N2, FEM1B, ADRB1, GGN, HIVEP3, PTPN9, POU6F2, DNAJC11, CA13, DDI2, FTCD, YLPM1, ISLR, PCDHB16, ZNF711, SH3BP5L, KIAA0513, YPEL2, TBR1, SHANK2, SIGLEC11, DMRT3, ITGA11,
STX1B, CORO6, NAA50, AKR1E2, BAIAP2-DT, GATC, ZNF436, HCFC1, IPO7, APP, CDK5R1, SH3RF3, ATP2B2, HS6ST1, GGA3, CXCL11, PTPA, TMEM170B, SYNGAP1, RFPL3S, CACNA1D, STAU1, TYRP1, ITIH4, TNIP3,
ILDR2, FOXP1, HAPSTR1, OR1L4, NOVA2, PIP4K2B, OLFML2B, WIPI2, ADORA2B, PDE7B, KLHL30, PP12613, LOC389332, OR2M5, PCDHB14, PHTF2, OSTN, NEGR1, DEAF1, H4C9, SORCS2, TPPP, NR2F1, RNA28S5, UBP1,
CLASP2, EDEM1, ARNT2, MIAT, GLYR1, TLN2, DYRK1B, MTHFD1, CDC42BPB, BRI3BP, SERPINI1, DHX33, PRDM8, CCDC73, EVL, BRINP3, C7orf57, SYN1, TOM1L1, SLC8B1, TMEM132D, EML6, LOC440084, AGPAT1, SELE,
AARD, VTI1A, SLC13A5, MANSC1, GRIN3A, LOC100129321, CLIC3, R3HDM2, PHF14, SPATA31C1, C16orf46, SPATA22, MGC12916, PTCHD4, RYR2, PIP5K1A, TACC2, MIR9-3HG, GPATCH2, ADGRL2, BSN, ERC2-IT1, BTBD1, PPP3CB, MARCHF4,
CCL1, SFXN5, SNAP91, APOC4, PPP1R16B, SCAI, TFDP3, ATP8B1, FAM168A, TYW2, CNTN5, PMS2P5, LOC728637, PRKN, EVC, AKAP7, COBL, SLITRK5, NFAT5, PPP1R9B, UBAP2L, DKFZp434L192, ACBD7, FBXO10, TRABD2A,
TCF20, MAZ, TENM4, TRAPPC6B, HIVEP2, NLGN2, LOC728613, GPR153, CACNB1, HECW2, CYP2E1, PPM1L, LARS2, SYNPO2, PDZD4, ASTN1, FOXK2, YWHAH-AS1, FERRY3, SGCG, PNMA2, CHMP4B, CLIP3, TMEM169, ZBTB7A,
PRDM16, PPFIA2, PCDHB9

Low expression (751):
SWSAP1, NCF1C, SPPL2C, CREB3L4, ADORA3, DEFB123, TP53INP1, SYK, LPAR5, OR4F3, TMEM129, TSHB, GBA3, KRT8P41, DDX11L2, CEACAM1, C2orf42, MYO1F, DOLK, DCLRE1B, CNTROB, OR8B3, SLC22A1, LPXN, TREM2,
PIGV, PRSS36, C15orf40, DHRS4L1, TMEM80, CLEC17A, S1PR3, CHMP4C, FLJ38576, PNPLA2, MRGPRE, ZNF185, FAM3B, CLN3, C11orf52, CD19, PRDM6, DHODH, IST1, MPO, LRG1, HLA-DRB3, FAAP24, BTG1, PALD1,
KRTAP10-5, LINC01554, FZD10-AS1, FCMR, SMARCD2, OR6M1, MSI1, ARHGAP45, GAFA1, OR5A1, CD151, LPAR2, IQCF2, TMEM31, LOC148709, TLR1, PTGDR, SLC29A2, LY6G5C, GIMAP6, COX6B2, CDA, TMIGD2, DND1P1, ANKRD40CL,
CT55, GEMIN8P4, MSTO1, NUBP1, OR5F1, UBA7, SHMT1, PTPN6, RRN3, LINC02076, UEVLD, RPS27L, ELF1, OR2T33, LOC643085, OR13H1, FBXL22, F5, CD33, HIF1AN, VNN2, LAIR1, TJP3, CDC45, OR4K2,
SASH3, OR2AG2, LOC100128288, G6PC1, LOC100132831, CUTC, POLR1HASP, EFCAB12, ELMOD2, SGK1, RCL1, CENPM, RTL3, FOXM1, TEKT4P2, SPG21, LOC646999, LILRB3, HLA-DQA1, NUDT5, SERHL, SIGLEC14, SELENOS, CNPPD1, NAP1L4,
IL20RB, SLC16A11, LAX1, CATSPERE, SMCO3, JAGN1, TMEM214, CYTL1, TMCO6, P2RY8, PKN1, SLC5A12, DEFB135, HRH3, C19orf38, P3H4, PRMT3, DIRC1, GLYATL1P4, AMBP, SPOCD1, OR10V1, RRM2, FGF7P3, OLFML3,
IGFL3, RASGRP4, LHFPL7, NBEAL2, RAD51B, IGFBP1, TTC31, PLA2G12B, LTBR, CNMD, LCN12, EXOC3L2, ARHGEF19, CHIA, GORASP1, PEX11G, PDCD4, ITGAM, LOC286359, TTC4, RCE1, ACKR2, PCDHA8, HLA-DPA1, NOTCH3,
COX14, DSCR10, DLK1, ASB12, AFDN-DT, ABT1, CCR5, AXDND1, INHBE, DIABLO, OR4C15, PARPBP, PIP, KRTAP5-8, IFNA16, OXER1, ADRB3, ASF1B, TAT, LILRB4, NCR3, STGC3, HCG22, FSCB, KRTAP12-2,
SCN11A, ESCO1, DHRS4L2, KRTAP20-1, H1-6, PRPS1L1, MIXL1, TYR, RASAL3, CCT5, ADGRF2P, B4GALT7, OMD, ALOX5, PARVG, IL27, PTGER4P2-CDK2AP2P2, LSR, TNP2, PSMA2, SIGLEC17P, FOXL1, OR4X2, C1QTNF8, UPK2,
SMR3A, ROPN1, OR1D2, HLA-DOA, LOC100132977, RESP18, KRTAP5-4, TSPY1, OR52B6, MYRFL, KDELR3, TPRA1, RGS19, MCM5, FHIP2B, TRGV5, SPRR2C, XPNPEP3, ARAF, LGALS12, OR8G2P, UCKL1, OR2T1, NEK8, SDF4,
GPR39, FLJ42393, ZNF799, ME2, RTRAF, EBI3, INTS2, METTL17, ICAM1, DMRT1, MAP7D3, AP3S2, LMF2, MANBA, IKZF1, C11orf16, CD300LB, CCDC86, ACCSL, AOAH, LAPTM5, CD300A, LTC4S, MAPKAPK2, SEL1L,
SNHG7, ANKRD22, GML, SYCP1, CLRN2, SLC4A5, FANCM, CFAP97, PARN, FTMT, SLC18A1, PTP4A3, RPL13AP17, TRMT61A, NADSYN1, FRMD8, CLDN7, MMEL1, MRPS28, BTNL9, CPED1, HLA-L, DHRS13, TAS2R39, C18orf32,
HOXC5, MFSD2A, CLDN16, CYP24A1, NBPF1, GFOD3P, PAQR5, TFAMP1, LOC100287525, LPAR4, IFNA1, MBD3L3, RIPPLY1, LINC00475, BCL2L15, OR7C2, LINC00847, DUS3L, ADORA2A, CPQ, MYADML, NFU1, IL9R, SNRNP48, PRRG4,
SLC17A4, ADISSP, NET1, AKAP1, PROKR1, SBDSP1, RIPK3, GHRL, ITGB7, C11orf42, COPB1, AP5M1, CLEC4A, HOXD9, CHST9, PREB, ESRRB, DEFB4A, COG7, UGT2A1, NUP62, UBE2L6, SESN2, LOC388692, HM13,
CCL24, B3GNT8, FCER1G, PCNA, HYAL1, HYAL2, L3MBTL2, C3, SCML1, KRT38, NHERF2, CR2, HLA-DMB, ALOX5AP, PLOD1, HMX2, ZFPL1, PDCL, TPT1P9, LOC729458, PIAS4, GJA8, KRTAP4-3, RNASE13, CPB1,
NCSTN, ERP29, TRPV6, HLA-DRB5, ACBD4, PXDC1, HLA-DMA, ORC3, KRTAP10-1, PCDHB19P, LMAN2, TBL3, OR1J4, CLN5, EEF1AKMT3, OR2A1, SART3, ITGB2, ALG12, KCNJ5, KLHL41, OARD1, TCIRG1, SLC36A3, AKR7A3,
SEC24B, ATP6V0E2, KISS1, TRIM64EP, LOC100130938, OSBPL11, ZC3HC1, POLA2, JCHAIN, SNAI3, TTC32, TTLL9, OR13A1, GOLT1A, CYTIP, KLK2, DHRS4-AS1, TMEM50B, C1QTNF3, DRICH1, HAP1, LOC390760, LOC100132147, MS4A7, MLH3,
WBP1L, GDF6, C1orf94, PRKX, METTL3, NFKB2, SNHG17, MTHFD1L, OR4A15, LILRB2, TEX9, GPR34, ARMCX6, SLC11A1, RETNLB, TSACC, ATG9B, CLCF1, YIPF6, SWI5, PLAAT2, RFLNA, CLIC6, OR4A47, ETV2,
MAP3K19, ICMT, DDO, MRPS2, APCS, PLA2G4D, ITGB5, LINC02381, TAAR8, KCNQ1, ABCD4, LOC341378, HK2, HLA-K, CCR3, ABCG8, SRSF3, TMCC2, DHDDS, OR52N2, ITGB3BP, TAP1, ADH1C, HLA-DRB1, NYNRIN,
TCEANC, LPIN3, LDHC, CCL15, SLC22A13, MND1, PLA2G1B, UCK1, ZNF407-AS1, EML3, PHF1, HADHA, RGS10, PEX10, CKM, GATA6, LIN28A, ASB8, EBLN2, TMEM101, AQR, PNKP, CCDC17, SFXN2, LINC00312,
TRIM4, RBPJP6, LOC440181, RUNX3, DND1P2, OR11A1, PMPCB, LINC00442, DNHD1, PIM3, OR1E2, FUNDC2, CMTM7, HACD1, CPSF3, GHRHR, FUCA1, PRPSAP1, HTR6, CYP3A43, FADD, DHRS4, SRPRB, GRB7, IDH1,
ZNF589, SEMA6A, HIBADH, SEPSECS, NKAIN1, GFI1B, COL1A1, CD14, CHRM4, ACSM1, CYB561A3, XIRP2, BPHL, CD37, NPPB, ASIP, HDAC2, LGALS14, MGC70870, SLC14A2, HDHD3, HLA-DPB1, RBM28, PSMC3IP, MRPL45P2,
TCL6, EIF5AL1, FAM167A-AS1, DEFB121, HPS3, WFDC3, KRT32, RBM38, KRTAP10-12, PLEK, SLC30A2, APH1A, ACSM5, CTTN, METTL4, CD44, BTF3, TOB2P1, TMPRSS11E, AK9, H2AC19, MMP7, GABARAP, TMEM87A, SLC6A19,
RPL19, MICA, CHST6, FCN3, FOLR2, TBATA, ACTL10, MATN1, PPBP, HCST, OR8S1, C19orf48P, CMTM2, SKA3, KRTAP4-12, PICSAR, NUAK2, FCGR1A, FCRL6, CNTLN, SYVN1, RWDD4, HVCN1, C1orf226, SRRM1,
SLC25A39, ZNHIT1, NRROS, ATRIP, LACTBL1, ELF4, RPA1, CD82, MORC1, TRAPPC2L, FAM131C, HNRNPF, TMEM187, NKX2-2, RORC, KLHDC10, DICER1, CORO7, STN1, SCTR, ONECUT1, OR8U9, GFRA3, LINC00626, CYP11A1,
ZNF2, DHRS2, ACCS, EBPL, GAB4, PSEN2, ZBED3, SUSD3, GGT2P, SIX3, GPR156, OR6C2, AUH, PEPD, MRPS11, YIPF5, TMC4, UBE2J2, GGTLC2, ATRAID, DDX56, EXOC2, CLPSL1, BMP10, ZNF474,
PSMD6, FPR1, PRPSAP2, DRAM2, IL11RA, TPST1, REC8, NAPSB, NCF1, RARA, XPC, SOCS6, FCGR1BP, TMEM41A, TDH, SLC6A18, KRTAP20-3, RASL12, C11orf65, SLC35B2, VSTM2B, PCDHB1, IRF5, LINC00926, RPS26,
DHX34, OIP5, CLCA1, GLIDR, SLC52A1, SLC4A2, CXCR2P1, TRPV5, AGBL3, SLC9A8, MANF, STYXL2, LINC01144, CFC1, RABGGTA, FCGR3A, COPE, TAS2R1, MAB21L2, TMPRSS2, SYNGR2, NSG1, C8orf82, NPAP1, TRAFD1,
PDZK1, EPB42, CLCNKB, PLA2G6, OR6C76, CYP2D7, KCNE2, BET1, CFAP184, TBKBP1, FAAH, PYCR2, CDX1, OR2C1, RAB27A, TYMS, OR5V1, CCDC69, KRTAP5-10, AKR1B10, PRR21, ADPRS, ATP11C, PTAFR, IGSF6,
NSA2, SLC43A3, CCHCR1, NPC1L1, GPR15, ASB9, LY86, DPAGT1, RGL2, C11ORF48, NUDT17, KRTAP10-6, C2, C5, STXBP3, SPACA3, SRSF6, GLTPD2, FICD, PKN3, TMEM60, LINC00526, NSUN7, MRPL43, ZACN,
LOC100286895

Gene set: Heschl's gyrus, right
